bicellular tight junction assembly
Homo sapiens, miEAA, miRPathDB GO Biological process mature

microRNAs (13):
hsa-miR-1179, hsa-miR-135a-5p, hsa-miR-144-5p, hsa-miR-145-5p, hsa-miR-148a-3p, hsa-miR-153-3p, hsa-miR-155-5p, hsa-miR-200a-3p, hsa-miR-200b-3p, hsa-miR-200c-3p, hsa-miR-203a-3p, hsa-miR-22-3p, hsa-miR-506-3p
